ceramide metabolic process
Candida tropicalis MYA-3404, Gene Ontology annotations

The chemical reactions and pathways involving ceramides, any N-acylated sphingoid.

Identifier: GO:0006672
Synonyms: ceramide metabolism
Parent terms: is a sphingolipid metabolic process
Child terms with annotated genes: glycosylceramide metabolic process (3); ceramide biosynthetic process (4)
Aspect: biological process
Evidence codes: IEA electronic annotation

Genes annotated directly (1):
- YDC1 (alkaline dihydroceramidase): acts upstream of or within, IEA

Further genes annotated to more specific terms (4):
- HSX11 (Hsx11p)
- LAG1 (sphingosine N-acyltransferase)
- MTS1 (Mts1p)
- SLD1 (Sld1p)
